Organism: Homo sapiens
Source: ChEA3 tissue library, breast
Content: genes co-expressed with the factor in samples of this tissue

Co-expressed genes (300):
KMT2B, ZMIZ2, RP11-274B21.2, BICRA, ATN1, FAM157A, MAST2, SF3A2, PI4KAP2, SH3BP2, MGRN1, FBRSL1, CAPN15, MAP2K7, NCOR2, APBA3, CABIN1, GGA1, RP11-206L10.2, SBNO2, KMT2D, RP11-274B21.4, CCDC9, SYMPK, PLEKHG2,
PHRF1, CAPN10, SPDYE15, ARID1A, SPHK2, SAMD4B, PTPN23, RP11-753G20.2, ZNF444, PIP5K1C, PRR12, PKD1P6, DMWD, CICP14, PLEKHM1P1, KMT5C, ZSWIM8, SBF1, EPN1, SPPL2B, SCAMP4, TYK2, INTS1, RTEL1-TNFRSF6B, TBC1D10B,
PKD1, MYO9B, MAP3K11, ZNF865, CLDN15, STAG3L3, TNRC18, LIMK1, ATG2A, INPP5E, AC093826.1, PIDD1, TNK2, SNAPC4, POLRMT, RAI1, TRMU, PKD1P1, FBXO46, BRD4, FZR1, CUL9, LENG8, CSNK1D, RP11-291L22.9,
TBKBP1, WIZ, CIC, ZNF316, GATD1, RP11-274B21.3, MLXIP, SCAF1, MLLT1, RP5-1142J19.2, PROSER3, TMEM259, TUBGCP6, CSNK1G2, C1orf159, USP36, JMJD7-PLA2G4B, SMARCA4, ATAD3B, BTBD2, MED25, CACTIN, ZNF598, MNT, RHBDF2,
ABHD17A, PRRC2A, SETD1B, TRAPPC12, NPIPB4, HCFC1, MICAL3, CYP2D7, ASPSCR1, ZC3H7B, FOXK1, SRRM2, HSPE1P25, LAMA5, MTCO1P9, LRCH4, MAU2, RP11-261C10.7, ZC3H3, HGS, MROH1, LONP1, RFX1, CHERP, RP11-741G21.1,
LLNLF-176F2.1, MTATP6P11, STRN4, CEACAMP2, GIGYF1, RP11-351O1.3, TMEM86B, AC005539.2, RP11-384K6.6, SRCAP, NLGN2, RP5-1087E8.2, NSMF, MAPK8IP3, NOC4L, GFOD3P, EP400P1, UBALD1, AP3D1, ENTREP3, ANKRD11, OR6C64P, CFAP410, WNK2, NPLOC4,
EP400, MIB2, GNG10P1, REXO1, RP13-608F4.5, CLASRP, RP11-958N24.1, TECPR1, DNHD1, CCDC57, INTS11, TRABD, ZNF628, FAAP100, TRBJ1-5, AKAP17A, MAP1S, SF1, FLYWCH1, COL27A1, RP11-244C20.2, RP11-370P15.1, L3MBTL1, MTND3P25, DMPK,
XRCC3, AP000347.2, TCF3, SPEN, E4F1, SPDYE16, DENND4B, RP11-639F1.1, KRTAP6-2, LLNLF-173C4.1, POLR2J3, PPARD, KDM6B, PML, NDOR1, SPDYE1, ANAPC2, EHMT2, PPP1R12C, DHX34, DCAF15, WDR90, MBD3, RP11-640N20.9, RRP7BP,
KB-1907C4.2, TJAP1, MARK4, ILF3, TUBB4BP2, CFLAR, TMEM63A, PITPNM1, CAMTA2, PNKP, KCNC4, ABCC10, TRAPPC14, PPM1F, SZT2, LZTS2, RP11-99E15.3, RP11-1212A22.1, NPIPA1, RPL6P7, HDAC10, MIER2, KIF18B, ABCA7, CLCN7,
PHETA1, MTND4LP14, WASH2P, HAUS5, NPIPB3, AGAP3, AGAP6, NFIC, MDC1, FARP1, RP11-592P9.3, RPL39P6, ZNF574, SSBP4, SGSH, RP4-669L17.8, RHBDD3, ATP13A1, DNM2, MED15, MTND2P2, GRAMD1A, DAZAP1, ZNF142, PPRC1,
ACAP3, ADCY7, POU5F1P3, NPHP4, AP5B1, MIDN, RP11-211A18.2, HDAC7, EML3, ATXN2L, CROCCP2, SAFB2, AP5Z1, TBC1D17, TRIM56, RHOT2, CPSF1, NUTM2A, NEURL4, STK11, CC2D1B, NLRC5, SLC12A9, FBXL19, TAF1C,
PTOV1, RP11-157L3.10, CEP131, HIVEP3, AHDC1, CC2D1A, C15orf40, ZNF213, KRABD3, PPAN-P2RY11, ARHGEF1, AC138969.4, FBRS, DHX30, RTEL1, SNRNP70, RPS27P16, ADGRL1, GPSM1, TELO2, MCOLN1, LZTR1, FN3K, PLEKHM2, ZNF276

Transcription factor: DOT1L (DOT1 like histone lysine methyltransferase)
